# activation of innate immune response (GO:0002218)

Organism: Danio rerio
Source: FishEnrichr library GO Biological Process GeneRIF
Set type: genes linked to the term through PubMed papers that mention both

Genes (10):
tlr1, foxq1a, tlr3, mstna, tlr2, rag1, foxq1b, tlr8, tlr7, mstnb
